Relations of Homo sapiens DDX28 in MSigDB transcription factor motif sets, through Pathway Commons

DDX28 has its expression controlled by ATF2; ATF3; CREB1; JUN.